PMC10980521__F7
Homo sapiens, Harmonizome dataset PFOCR Pathway Figure Associations 2024

Main pathways of reproductive candidate genes for follicular growth and ovulation in Tibetan sheep (Pathway Figure Optical Character Recognition, )

Study: PMC10980521
Link: https://pfocr.wikipathways.org/figures/PMC10980521__F7.html
Set type: pathway
Association: protein-pathway associations extracted from figures in published literature
Measurement: association by literature curation

Genes (15):
- BMPR2 (bone morphogenetic protein receptor type 2)
- SMAD4 (SMAD family member 4)
- BMP4 (bone morphogenetic protein 4)
- STAR (steroidogenic acute regulatory protein)
- SMAD1 (SMAD family member 1)
- BMPR1B (bone morphogenetic protein receptor type 1B)
- IGFBP2 (insulin like growth factor binding protein 2)
- PAPPA (pappalysin 1)
- LHCGR (luteinizing hormone/choriogonadotropin receptor)
- SMAD5 (SMAD family member 5)
- IGF1 (insulin like growth factor 1)
- GNAS (GNAS complex locus)
- CYP11A1 (cytochrome P450 family 11 subfamily A member 1)
- RGMB (repulsive guidance molecule BMP co-receptor b)
- IGF1R (insulin like growth factor 1 receptor)
